Gene list: Rhabdomere
Species: Homo sapiens
Database: Enrichr library Jensen COMPARTMENTS
Set type: proteins located in a subcellular compartment
Resource: http://compartments.jensenlab.org/

Genes (54):
AMPH, ARF1, ARHGDIA, ARRB1, C4BPA, CALM1, CALM2, CALM3, CANX, CRB1, ELAVL2, ELAVL3, ELAVL4, EMC1, EMC3, EMC8, ESCO2, EXOC2, EXOC3, EXOC4, EXOC6, FKBP4, GDF15, GNAQ, LAD1,
LIN7A, MADD, MOB4, MSN, MYO3A, NOTCH1, OPN3, OPN4, PAFAH1B1, PATJ, PAX6, PITPNM1, POGLUT1, PPCS, RAB11A, RAB6A, RAC2, RHO, SAG, SIK1, SLBP, SLC1A5, SPAST, SRRM1, TP63,
TRPA1, TRPC6, TWIST1, WAS
